# heme metabolic process

Organism: Homo sapiens
Source: Gene Ontology annotations
Aspect: biological process
Evidence codes: IBA biological aspect of ancestor; IDA direct assay; ISS sequence or structural similarity; TAS traceable author statement

The chemical reactions and pathways involving heme, any compound of iron complexed in a porphyrin (tetrapyrrole) ring.

Genes annotated directly (4):
- BDH2 (3-hydroxybutyrate dehydrogenase 2): involved in, ISS
- ABCB6 (ATP binding cassette subfamily B member 6 (LAN blood group)): involved in, IDA PMID:33007128
- SLC46A1 (solute carrier family 46 member 1): involved in, TAS
- HPX (hemopexin): involved in, IBA

Further genes annotated to more specific terms (41):
ABCB10, ABCB7, ABCC1, ABCC2, ALAD, ALAS1, ALAS2, ALB, AMBP, ATP5IF1, BLVRA, BLVRB, COX10, COX15, CPOX, FABP1, FECH, FLVCR1, FXN, GSTA1, HMBS, HMOX1, HMOX2, NFE2L1, PGRMC1,
PPOX, SLC25A38, SLCO1B1, SLCO1B3, SLCO1B3-SLCO1B7, SLCO1B7, SLCO2B1, TMEM14B, TMEM14C, TMEM14DP, TMEM14EP, TSPO, UGT1A1, UGT1A4, UROD, UROS

Identifier: GO:0042168
Synonyms: haem metabolic process; haem metabolism; heme metabolism
Parent terms: is a porphyrin-containing compound metabolic process; is a pigment metabolic process
Child terms with annotated genes: heme biosynthetic process (25); heme oxidation (2); heme catabolic process (17)
